Organism: Homo sapiens
Source: DSigDB
Evidence: ChEMBL activity

Targets (5):
- MAPT (microtubule associated protein tau): Potency 3548.1 nM; Potency 7943.3 nM
- KDM4E (lysine demethylase 4E): Potency 2818.4 nM
- HPGD (15-hydroxyprostaglandin dehydrogenase): Potency 17782.8 nM
- ALDH1A1 (aldehyde dehydrogenase 1 family member A1): Potency 35481.3 nM
- APEX1 (apurinic/apyrimidinic endodeoxyribonuclease 1): Potency 501.2 nM

Compound: Gossypetin
